Organism: Homo sapiens
Source: miEAA, MNDR precursor

microRNAs (3):
hsa-let-7i, hsa-mir-150, hsa-mir-27a

microRNA set: Cerebral malaria
